Organism: Homo sapiens
Source: miEAA, NPInter mature

microRNAs (1):
- hsa-miR-27b-3p

microRNA set: NONHSAG004186
